Organism: Homo sapiens
Source: ChEA3 tissue library, breast
Content: genes co-expressed with the factor in samples of this tissue

Co-expressed genes (300):
GSKIP, SETD3, ALKBH1, TBK1, RNF139, KANSL2, NRAS, LYSET, NIF3L1, ZNF572, VTI1B, CAND1, INTS14, GOLGA5, GNPNAT1, ZNF627, C3orf38, SOCS4, BCAS2, RRN3, PRELID3B, AZIN1, RPE, HENMT1, ZFP1,
SMG8, TADA1, EIF2S1, COG3, ZBTB6, BAG5, PRMT6, NBN, SLC39A9, TAF7, TRIM37, UBR7, SLC35A1, PSMD6, CEP15, MMADHC, ARPP19, DHX40, ORC5, ZDHHC20, BTF3L4P2, PSMA6, RAD54B, THOC7, ERH,
COP1, AREL1, BOD1, PRIM1, ZNF287, SLC25A15, RPS6KB1, KBTBD4, PLEKHF2, HAUS4, PPP6R3, MAIP1, ANKRD18EP, CSDE1, EIF4B, BRIP1, GLE1, GON7, HEATR6, DNAAF2, INTS2, KLHL12, DHX9, MIER3, ERI2,
HMGN1, TUBD1, DDX23, SIKE1, VIPAS39, B3GALNT1, UBE4A, SNX4, APPBP2, TWF1, MREG, ZBTB2, ATP5F1C, DCLRE1B, OTUD6B, EXOC6, SKIC8, USP32, TASP1, ALG10, CENPN, SLC9A2, ASNSD1, ZNF887P, WDR20,
PDIK1L, TLK2, RPL30, SMARCD2, COMMD10, DCAF13, ZNF845, SRP54, GNA13, MYL12B, TMEM106C, DPM1, MOAP1, AP4E1, XPOT, TRIQK, LEO1, DCP2, ATF1, VBP1, UBFD1, PPM1D, SPOPL, EIF5, SPTSSB,
CPNE3, XRCC5, JPT2, TOP2B, GPHRB, TRUB1, NUDT12, FTSJ3, ZNF823, RP11-27I1.4, ISOC1, RFC3, PARG, C9orf43, FBXO34, IDE, COIL, ZNF12, TBC1D30, MAPK6, VPS45, MCRS1, CNOT11, STYX, GHITM,
NOL11, FANCM, TDG, METTL18, ZNF625-ZNF20, TMED10, LRRC37A16P, POLE3, POLR3C, RACGAP1, GDI2, NMD3, AC068533.7, HECTD1, RAN, SKA2, PRPSAP2, RPL7A, CCNT1, ZSCAN32, RPLP0, GRHL2, EAPP, HNRNPH2, HIPK1,
PPP1R15B, GPD1L, ZFP62, TAF11, ZNF77, BEND3P1, MLH1, PSMD10, TRIAP1, EPB41L5, PCCB, MNAT1, ATMIN, GTF2E1, NELFCD, RRM2B, KPNA2, TATDN1, CPSF3, GEMIN5, RNF6, GINS1, PSMD4, SNX2, SRSF1,
MED13, HLTF, FANCI, CCDC47, FAM120AOS, GMPR2, ENOPH1, KRT18, GCH1, NCOA3, DNA2, TMEM183A, ZNF138, RP5-1021I20.4, NSMCE2, RAD51C, ZNF443, R3HCC1L, RP11-73M18.2, GCSHP5, LARP4, CDC23, TDRKH, DCPH1, AAGAB,
APH1A, ATXN7L3B, COPS4, EIF3E, PAPOLA, DARS2, SCYL2, RFWD3, PRORP, CCT3, IL17D, CLTC, PARPBP, HARS2, LIPT2, GTF2H2C_2, AP1G1, C2orf76, ZBTB26, MAP4K3, POLR2G, TOPBP1, RARS2, FAM91A1, ZNF433,
ZNF174, OXSM, CMTR2, OSGIN2, IREB2, RMDN1, RPS3A, USP37, LMBR1, MRPL49, RBM27, HNRNPLL, RBAK, MSL3B, CASP7, MATR3, HSPA9, USP10, RMND1, AGGF1, ZNF816, TOMM70, MTFR1, FBXW11, RP3-382I10.7,
AHSA1, SLC25A5, RAD23B, TDP1, MRPL9, NHLRC1, SAMD15, DCTN5, TRMT5, FREM2, STARD7, THAP12, PIK3R4, BUD31, DOLPP1, SP3, CRNKL1, CSTF1, HMGN2, LMNB1, RP11-423H2.1, UMAD1, CDK2, PCNPP1, VRK1

Transcription factor: ZNF410 (zinc finger protein 410)
